Organism: Homo sapiens
Source: Harmonizome dataset HuGE Navigator Gene-Phenotype Associations
Set type: phenotype
Association: gene-phenotype associations by automated GWAS curation
Measurement: genetic association by text-mining

Genes (22):
ACACA, ATM, CDK4, CDKN2A, CDKN2B, COL18A1, CTNNB1, DAXX, EGFR, FGF9, FGFR1, FRS2, HLA-DRB1, KCNJ5, KRAS, MED12, MEN1, PIK3CA, RB1, TERT, TP53, ZNRF3

Gene list: Adrenocortical Carcinoma
An adrenal cortex cancer that forms in the outer layer of tissue of the adrenal gland and that has_material_basis_in abnormally proliferating cells derives_from epithelial cells. (Human Disease Ontology, DOID_3948)
